GO term: porphyrin-containing compound catabolic process
Species: Rattus norvegicus
Database: Gene Ontology annotations
Description: The chemical reactions and pathways resulting in the breakdown of any member of a large group of derivatives or analogs of porphyrin. Porphyrin consists of a ring of four pyrrole nuclei linked each to the next at their alpha positions through a methine group.
Identifier: GO:0006787
Parent terms: is a porphyrin-containing compound metabolic process; is a tetrapyrrole catabolic process
Child terms with annotated genes: heme oxidation (2); bilirubin conjugation (2); heme catabolic process (6)
Aspect: biological process
Evidence codes: ISO sequence orthology; ISS sequence or structural similarity

Genes annotated directly (1):
- Urod (uroporphyrinogen decarboxylase): involved in, ISS; ISO

Further genes annotated to more specific terms (7):
Abcc2 Blvra Blvrb Hmox1 Hmox2 Slco1b2 Ugt1a1
